Gene set: TG(20:1(11Z)/18:3(9Z,12Z,15Z)/18:2(9Z,12Z))
Species: Homo sapiens
Database: Harmonizome dataset HMDB Metabolites of Enzymes
Link: http://www.hmdb.ca/metabolites/HMDB50741
Set type: metabolite
Association: protein-metabolite associations by manual literature curation
Measurement: association by literature curation

Genes (34):
APOA4, PNLIP, MOGAT3, APOB, MOGAT1, MTTP, PNLIPRP1, CPT1B, LPL, LIPC, APOA1, APOA5, CD36, CETP, P4HB, CPT1A, DGAT1, CEL, SLC27A1, MGLL, PNPLA4, CPT2, MOGAT2, LIPE, APOC3,
PNPLA3, CES1, PLB1, LIPA, PNLIPRP2, DGAT2, APOE, LIPF, LIPG
